Organism: Homo sapiens
Source: Enrichr library GO Biological Process 2026
Set type: genes annotated to a Gene Ontology biological process
Resource: http://www.geneontology.org/

Genes (25):
ACTN4, BICDL1, BICDL2, CCDC186, CDR2L, CLN3, DYNC1I1, F8A1, FNBP1L, HAP1, HTT, KIF16B, KIF1A, KIF5B, MYO5A, NDE1, NDEL1, PAFAH1B1, PPFIA2, RAB1A, SYT4, TANC2, TRAK1, TRAK2, WASL

Gene list: Vesicle Cytoskeletal Trafficking (GO:0099518)
